# GO0042923 neuropeptide binding

Organism: Homo sapiens
Source: miEAA, miRWalk GO mature

microRNAs (3):
- hsa-miR-17-3p
- hsa-miR-26b-5p
- hsa-miR-877-5p
